Gene list: MP:0004359 short ulna
Species: Mus musculus
Database: Enrichr library MGI Mammalian Phenotype 2017
Set type: genes associated with a phenotype

Genes (42):
Tbx15 Tgfb2 Sp8 Pkdcc Wnt5a Col2a1 Pappa2 Fgf9 Hoxa11 Xylt1 Gdf5 Hoxd13 Sfrp2 Ryk Ihh Foxc1 Fgf18 Prkg2 Esr2 Ift172 Npr2 Nabp2 Chkb Prrx1 Fgfr3
Fbn1 Bpnt2 Evc Inpp4b Evx2 Thra Phex Smpd3 Lnpk Bmp5 Postn Pthlh Ror2 Pds5b Gli2 Esr1 Evc2
